epidermal lamellar body (GO:0097209)
Homo sapiens, miEAA, GO Annotations indirect mature

microRNAs (18):
hsa-miR-1912-3p, hsa-miR-4685-3p, hsa-miR-660-5p, hsa-miR-5088-3p, hsa-miR-4287, hsa-miR-6887-3p, hsa-miR-3679-3p, hsa-miR-4482-5p, hsa-miR-329-3p, hsa-miR-6734-3p, hsa-miR-362-3p, hsa-miR-3130-5p, hsa-miR-1295b-5p, hsa-miR-642b-3p, hsa-miR-335-5p, hsa-miR-642a-3p, hsa-miR-1249-3p, hsa-miR-6730-3p
